ZNF672 (zinc finger protein 672)
Homo sapiens, ChEA3 tissue library, ovary

Content: genes co-expressed with the factor in samples of this tissue

Co-expressed genes (300):
CHCHD2P6, SLC6A9, MDFI, IL11RA, FSCN1P1, FCHO1, XXBAC-B562F10.12, RP11-16L9.1, RAVER1, RHOT2, SIM1, ABHD17AP1, MYCN, KCNAB2, PRMT1P1, FADS6, DAW1, EVL, DISP3, ADCK2, ZNF777, TMEM185A, ZNF567, FZD7, AC254944.1,
RAB25, EGLN2, MAGI3, MAMSTR, PKD1, NMNAT3, RAB26, ATG9B, ACER1, FBXO41, ECE2, RC3H2, PPFIA3, ACYP2, POLRMT, SLC60A2, JMJD7, WDR59, MYH7B, USP19, PDE2A, RP11-12M9.4, ADAM1B, ARMC6, CACNA1G,
RP11-465N4.2, DOC2B, RP11-349N19.2, SLC2A8, MCRIP1, LRRIQ3, LTBP1, SYT8, OBSL1, DCHS1, DDX51, COG8, DCTN1, CIC, KCNH4, TRIM60, TMEM132A, HIPK2, GNPTAB, AP5Z1, GRK3, TBL3, PAX3, IGDCC3, IRS1,
CAMLG, GNAI2, RP11-276H19.4, PACSIN3, FAM27D1, MOSPD3, TSPAN18, RASL11B, PEX6, BYSL, NLRP11, SIRPB2, MYBPC3, FAM157A, ID2, RAB40B, CD6, MON1B, NDUFS7, XAB2, SLIRP-OT1, ZNF860, COMMD4, RP11-529I21.2, RP11-693N9.2,
GOLGA8J, UBE2G2, MSI2, RTN4RL2, ANKS1B, RP11-350G8.4, OR4R1P, DBR1, RP11-73B8.3, SNRPGP6, RP11-567B20.1, RP11-265D19.8, RP1-90J20.10, RP11-593P24.4, RP13-34L8.8, RP11-726G23.3, IGKV3OR2-5, CTD-2194M22.1, RP4-562D20.2, RP11-121C1.1, RP11-5K16.3, KRTAP19-10P, RP11-475F14.1, RP5-1051D14.2, KRTAP8-3P,
CTD-2616J11.15, BTG3P1, IGLV3-15, RP11-174C7.1, RP11-598G2.1, CTD-2537L20.1, AC004866.1, RP11-774G5.1, MTND4LP25, RP3-354N19.1, RP13-77O11.12, RP11-448N11.3, RP4-655L22.5, RP11-157B13.1, RP11-157B13.14, RP13-324D24.1, RP11-93K22.7, AC053503.2, RP11-1J4.1, RPL34P29, RP3-380C13.2, RP11-736G13.2, RP5-905H7.4, RP11-463J7.1, AC097463.2,
CYP3A137P, RP11-370P15.1, AC137675.1, RP11-89K18.1, RP11-107P7.2, MTCO2P3, RP5-1193P9.2, RP11-89M20.1, RP11-745K9.2, PYY3, OR10AK1P, RP11-790L1.3, RP11-960H2.1, LL22NC03-84E4.8, RPS29P25, RP5-824H1.1, RP11-144A16.4, AC139712.1, LL22NC03-84E4.11, RFPL4AP7, SOCS5P1, RP11-359P14.3, RP3-388N15.2, RP11-38O14.6, IGLVVII-41-1,
OR5BM1P, LL22NC03-23C6.15, CTD-2027G2.1, RP1-197O17.3, RP11-368E13.1, RP11-380N8.6, CU104787.1, IGLVIV-66-1, RP11-802H3.1, AF196972.10, VENTXP2, TAAR7P, RP5-1014O16.10, CTD-3073N11.7, NDUFA5P7, RP11-359P18.5, GS1-388B5.6, AP000351.1, RP11-529A4.5, CTD-2060F24.1, DEFB106A, RP1-60G11.1, RP11-129I12.3, RP11-2L13.1, NDUFS5P4,
RP11-168J5.2, RP11-726G23.6, CABLES1, RP11-790I12.3, AC107399.1, RP6-166C19.12, RP6-166C19.13, RP6-166C19.15, RP6-166C19.19, RP6-166C19.21, RP11-483E23.10, RPS29P26, RP11-29A2.1, OR1AC1P, AC027124.3, RP11-762J3.1, CTD-2533K21.1, AC006328.9, RP11-248E9.4, RP11-429G17.2, RP5-1014O16.9, AC016907.2, RP11-175M2.1, REREP2Y, LCE3B,
RP6-166C19.16, RP11-284L19.1, RP11-726G23.8, CTD-3216D2.4, IGHVIII-67-3, RP11-449J3.3, RP11-492L8.1, AC087499.8, OR4U1P, RP11-424E7.5, ZNF736P11Y, RP11-138C24.2, GU182352.4, RPP40P1, KRT19P6, RP6-166C19.22, RP11-27G13.5, RP11-598F17.2, CTD-2230M5.1, KRTAP19-11P, IGHVIII-67-2, IGLVI-42, AP001506.1, AC007115.3, RP11-14J7.1,
RP11-390C19.1, RP11-408E5.8, RP11-443C10.3, IGLV3-31, TIMM9P3, RP11-144A16.5, REREP1Y, CH17-184J24.3, CH17-184J24.4, CH17-220P3.1, CH17-220P3.2, CH17-220P3.3, RP11-26F2.2, TRBJ2-3, RP11-1437A8.2, ZNF92P1Y, SNRPFP3, FABP5P13, LL22NC03-84E4.13, XKRY, XKRYP7, AC087651.1, XXBAC-BCX105G6.11, RP1-66C13.1, RP6-166C19.17,
RP6-166C19.20, RP11-733D4.2, RBMY2WP, TRBJ2-6, RP11-1437A8.7, RP11-23E10.7, AC087651.2, CTD-2057D4.2, IGKV2D-19, AC005042.1, AC006335.10, AC006335.6, AC006366.3, AC006445.1, AC006499.9, AC007274.2, AC007322.1, AC007322.3, AC007322.5, AC007322.7, AC007742.3, AC007967.2, AC007967.3, AC007967.4, AC008622.1
